Gene set: GOBP_REGULATION_OF_FAS_SIGNALING_PATHWAY
Species: Homo sapiens
Database: MSigDB 2026.2.Hs, GO biological process
Description: regulation of Fas signaling pathway
Exact source: GO:1902044

Members (9):
IL7, MIR23A, IL7R, IL2RG, MIR27A, SMAD5, ZDHHC7, SP100, TMBIM1
